# abnormal tracheal cartilage morphology

Organism: Mus musculus (genes given as human orthologs)
Source: Harmonizome dataset MPO Gene-Phenotype Associations
Set type: phenotype
Association: gene-phenotype associations from phenotyping studies of knockout mice
Measurement: association by various assays depending on phenotype

any structural anomaly of the cartilaginous structures that support the trachea (Mammalian Phenotype Ontology, MP_0003120)

Genes (24):
- NKX2-1 (NK2 homeobox 1)
- BMPER (BMP binding endothelial regulator)
- FSTL1 (follistatin like 1)
- ANO1 (anoctamin 1)
- HOXA5 (homeobox A5)
- RARG (retinoic acid receptor gamma)
- FOXC1 (forkhead box C1)
- WNT5A (Wnt family member 5A)
- ALDH1A2 (aldehyde dehydrogenase 1 family member A2)
- RARA (retinoic acid receptor alpha)
- FGFR2 (fibroblast growth factor receptor 2)
- ACAN (aggrecan)
- MGP (matrix Gla protein)
- RSPO2 (R-spondin 2)
- KL (klotho)
- COL11A1 (collagen type XI alpha 1 chain)
- TRPS1 (transcriptional repressor GATA binding 1)
- ARSB (arylsulfatase B)
- GLI2 (GLI family zinc finger 2)
- FBN1 (fibrillin 1)
- SHH (sonic hedgehog signaling molecule)
- TRAF4 (TNF receptor associated factor 4)
- CACNA1H (calcium voltage-gated channel subunit alpha1 H)
- SOX9 (SRY-box transcription factor 9)

Link: http://www.informatics.jax.org/searches/Phat.cgi?id=MP:0003120
